# formation of radial glial scaffolds

Organism: Homo sapiens
Source: Gene Ontology annotations
Aspect: biological process
Evidence codes: IEA electronic annotation; ISS sequence or structural similarity

The formation of scaffolds from a radial glial cell. The scaffolds are used as a substrate for the radial migration of cells.

Genes annotated directly (2):
- ARL13B (ARF like GTPase 13B): involved in, ISS; IEA
- FLNA (filamin A): involved in, IEA

Identifier: GO:0021943
Parent terms: is a cell morphogenesis; part of hindbrain radial glia guided cell migration
